# SHO1

Organism: Saccharomyces cerevisiae
Source: YeastEnrichr library PPI Hubs BioGRID 2018
Set type: interaction partners of the named gene

Genes (118):
AAD14, ADR1, AHK1, ATP11, AVT4, BCH2, BEM4, BFR1, BOI2, BOL3, BSP1, BUD8, CAD1, CCR4, CDC19, CDC24, CDC3, CDC42, CHS3, COS4, COS6, COS8, CWP2, CYK3, DAN4,
DBP2, DCW1, DGK1, DHH1, DIA1, DSE2, ELO3, ENA1, ENA2, ENA5, ENT4, ERD1, FBA1, FLO1, FLO5, FPS1, FUS1, GCS1, GEX1, GLN1, GLN3, GLY1, GND1, HEK2, HKR1,
HOF1, HOG1, HSE1, HSP150, HSP82, HVG1, INN1, KAR5, KEX1, KIN2, LAS17, LAS21, LYS21, MCH2, MCM6, MSB1, MSB2, MTM1, MYO5, NDC80, OPY2, PBP1, PBS2, PFK1, PGK1,
PKC1, PMP3, PRO3, PTP2, PUF2, RGA1, RHO1, RRP7, RTN2, SAC3, SEC14, SEC63, SEC72, SED1, SEO1, SHO1, SIZ1, SLA1, SRO7, SST2, STE11, STE20, STE50, TDH3, THO2,
TMN3, TOM1, TOR2, TPM2, TUS1, UBI4, UBP7, UTP7, WSC2, XRN1, YBT1, YCK2, YER134C, YHL048C-A, YHR140W, YJR115W, YLR154C-G, YTA7
